# autosomal recessive cutis laxa type IIA

Organism: Xenopus laevis
Source: Alliance of Genome Resources disease annotations
Evidence codes: IEA electronic annotation

An autosomal recessive cutis laxa type II classic type that has material basis in homozygous or compound heterozygous mutations in the ATP6V0A2 gene on chromosome 12q24.

Associated genes (1):
- atp6v0a2.L (ATPase H+ transporting V0 subunit a2 L homeolog): implicated via orthology, IEA based on ATP6V0A2 (Hsa)

Identifier: DOID:0070134
Synonyms: ARCL2; ARCL2A; cutis laxa, Debre type; Cutis Laxa With Bone Dystrophy; CUTIS LAXA WITH CONGENITAL DISORDER OF GLYCOSYLATION; Cutis Laxa With Growth And Developmental Delay
Parent terms: is a autosomal recessive cutis laxa type II classic type
